# membrane lipid catabolic process

Organism: Homo sapiens
Source: Harmonizome dataset GO Biological Process Annotations 2025
Set type: biological process
Association: gene-biological process associations from curated gene annotations
Measurement: association by literature curation

The chemical reactions and pathways resulting in the breakdown of membrane lipids, any lipid found in or associated with a biological membrane. (Gene Ontology, GO_0046466)

Genes (18):
ACER2, SGPP1, SMPDL3B, ALDH3B1, PLPP3, SGPP2, CYP1B1, ACER1, ALDH3B2, PLPP1, SGPL1, SMPD2, PPT1, PLPP2, NAGA, FUCA1, ENPP2, MGST2

Link: http://amigo.geneontology.org/amigo/term/GO:0046466
